GO Molecular Function 2018
Organism: Danio rerio
Source: FishEnrichr
Each entry lists genes annotated to a Gene Ontology molecular function.

## interleukin-17 receptor activity (GO:0030368)
Genes: il17ra1a, il17rel, si:ch211-207e14, il17rc, il17rd

## tRNA (guanine) methyltransferase activity (GO:0016423)
Genes: trmt1, trmt1l, si:dkey-85a20, trmt5, mettl1, wdr4, thumpd3, thumpd2

## methenyltetrahydrofolate cyclohydrolase activity (GO:0004477)
Genes: mthfd2, mthfd2l, mthfd1l, mthfd1a, mthfd1b

## citrate transmembrane transporter activity (GO:0015137)
Genes: slc13a5b, slc13a5a, slc13a1, slc13a4, slc13a3

## 5'-3' exodeoxyribonuclease activity (GO:0035312)
Genes: zgc:110269, dclre1b, dclre1c, exo5, dclre1a, exo1, fen1, aptx

## voltage-gated anion channel activity (GO:0008308)
Genes: clcn5b, si:ch73-390b10, clcn6, clcn7, clcn4, clcn3, clcn5a

## type I transforming growth factor beta receptor binding (GO:0034713)
Genes: si:dkey-101k6, tgfbr2b, acvr2ab, acvr2aa, acvr2ba, LOC100331938

## syntaxin-1 binding (GO:0017075)
Genes: unc13c, LOC563082, snap25b, cplx2a, snap25a, si:dkey-110c1

## peptidase inhibitor activity (GO:0030414)
Genes: ahsga, ahsgb, si:ch211-262h13, pttg1, fetub, kng1, si:ch211-284e20

## monoamine transmembrane transporter activity (GO:0008504)
Genes: slc29a4a, slc6a2, slc18a1, slc18a2, slc6a4a, slc6a4b, si:ch211-160d14

## peptide:proton symporter activity (GO:0015333)
Genes: slc15a1b, slc15a1a, slc15a4, slc15a2, si:ch211-190o6

## 3',5'-cyclic-GMP phosphodiesterase activity (GO:0047555)
Genes: prkar2ab, prkar1aa, prkar2aa, prkar1ab, prkar1b

## 3-hydroxyacyl-CoA dehydrogenase activity (GO:0003857)
Genes: hadhab, hadhaa, hsd17b12b, acat2, hsd17b12a, ehhadh

## volume-sensitive chloride channel activity (GO:0072320)
Genes: ttyh3b, ttyh3a, ttyh2l, ttyh1, ttyh2

## receptor tyrosine kinase binding (GO:0030971)
Genes: shc3, shc2, shc1, cpne3, cblb, cblc, cbl

## acyl-CoA dehydrogenase activity (GO:0003995)
Genes: acox1, acadm, acox3, acadl, acoxl, ivd

## RNA polymerase III regulatory region DNA binding (GO:0001016)
Genes: tbp, brf2, tbpl1, tbpl2, maf1b, maf1a

## small GTPase binding (GO:0031267)
Genes: rilpl2, rab11fip4b, rab11fip4a, rab11fip3, vps51, rilpl1, rilp

## cytidylyltransferase activity (GO:0070567)
Genes: cmasa, cmasb, tamm41, pcyt1ba, pcyt1bb, pcyt1aa, pcyt1ab, crppa

## RNA cap binding (GO:0000339)
Genes: cyfip1, ncbp2, eif3d, cyfip2, ncbp3, lsm1, eif4ea, dcps

## translation release factor activity (GO:0003747)
Genes: gspt1, etf1b, etf1a, si:ch211-275j6, gspt1l

## ATPase coupled ion transmembrane transporter activity (GO:0042625)
Genes: atp6v1f, atp2b2, atp2b4, atp2b3b, atp2b3a, atp2b1b, atp2b1a

## UDP-glucosyltransferase activity (GO:0035251)
Genes: gys2, uggt1, ugcg, uggt2, poglut1, gys1

## extracellular-glycine-gated ion channel activity (GO:0016933)
Genes: glra3, glra1, glrbb, glra2, glrba, glra4a, glra4b

## retinoid binding (GO:0005501)
Genes: igf2r, opn3, exorh, rhol, rbp3, rho, ptgdsb.1

## bioactive lipid receptor activity (GO:0045125)
Genes: lpar2a, lpar6b, lpar2b, lpar4, lpar3, lpar6a, s1pr1, lpar1

## mRNA methyltransferase activity (GO:0008174)
Genes: mettl16, rnmt, mettl3, cmtr1, cmtr2, mettl14

## opioid receptor activity (GO:0004985)
Genes: oprm1, oprl1, oprk1, oprd1b, oprd1a

## kinase activator activity (GO:0019209)
Genes: epob, epoa, rplp1, cab39, wnt11

## polyol transmembrane transporter activity (GO:0015166)
Genes: aqp10b, aqp10a, aqp9b, aqp3b, aqp3a, aqp7, aqp9a

## intracellular ligand-gated ion channel activity (GO:0005217)
Genes: jph3b, trpa1a, trpa1b, si:ch211-146m13, jph1b, jph1a, jph2

## ligand-gated calcium channel activity (GO:0099604)
Genes: jph3b, trpa1a, trpa1b, si:ch211-146m13, jph1b, jph1a, jph2

## phosphatidylinositol-4,5-bisphosphate phosphatase activity (GO:0106019)
Genes: synj1, inpp5ka, inpp5kb, ptpmt1, inpp5b, ocrl

## malate dehydrogenase activity (GO:0016615)
Genes: mdh1ab, LOC101882012, me2, me1, me3, mdh1aa, mdh1b

## oxidoreductase activity, acting on the CH-CH group of donors, quinone or related compound as acceptor (GO:0016635)
Genes: sdhda, sdhdb, sdha, dhodh, sdhc

## O-acetyltransferase activity (GO:0016413)
Genes: casd1, zgc:154046, gnpat, LOC101884918, crata, si:ch73-21k16, cratb, chata

## steroid dehydrogenase activity, acting on the CH-OH group of donors, NAD or NADP as acceptor (GO:0033764)
Genes: hsd17b1, hsd3b1, hsd17b3, hsd3b2, hsd11b2, hsd20b2, cyp17a1

## adenylate cyclase inhibiting G-protein coupled glutamate receptor activity (GO:0001640)
Genes: grm4, grm8a, grm8b, grm6a, grm6b

## galactosidase activity (GO:0015925)
Genes: slc37a4b, glb1, si:dkey-224e22, glb1l, gla, gba3, naga

## lipoprotein particle binding (GO:0071813)
Genes: si:ch211-270n8, stab1, apoa1a, scarf1, stab2, colec12

